Organism: Drosophila melanogaster
Source: FlyEnrichr library GO Biological Process GeneRIF Predicted zscore
Set type: genes predicted for the term from their co-expression with genes already linked to it

Genes (136):
- 14-3-3zeta (14-3-3zeta)
- 2mit (2mit)
- 5-HT1A (5-hydroxytryptamine (serotonin) receptor 1A)
- 5-HT2B (5-hydroxytryptamine (serotonin) receptor 2B)
- 5-HT7 (5-hydroxytryptamine (serotonin) receptor 7)
- Ace (Acetylcholine esterase)
- Actbeta (Activin-beta)
- AGO1 (Argonaute-1)
- Alk (Anaplastic lymphoma kinase)
- alphaSnap (alpha Soluble NSF attachment protein)
- Aplip1 (APPL-interacting protein 1)
- Appl (beta amyloid protein precursor-like)
- AstC-R2 (Allatostatin C receptor 2)
- Atpalpha (Na pump alpha subunit)
- bchs (blue cheese)
- beat-Ia (beaten path Ia)
- brp (bruchpilot)
- Cadps (Calcium-dependent secretion activator)
- CaMKII (Calcium/calmodulin-dependent protein kinase II)
- CASK (CASK)
- Cds (CDP-diacylglycerol synthase)
- chn (charlatan)
- cmpy (crimpy)
- comt (comatose)
- Cow (Carrier of Wingless)
- cpo (couch potato)
- cpx (complexin)
- CRMP (Collapsin Response Mediator Protein)
- Csas (CMP-sialic acid synthase)
- csw (corkscrew)
- ctp (cut up)
- Dap160 (Dynamin associated protein 160)
- Ddc (Dopa decarboxylase)
- dlg1 (discs large 1)
- dnc (dunce)
- Dop1R1 (Dopamine 1-like receptor 1)
- Dop1R2 (Dopamine 1-like receptor 2)
- DopEcR (Dopamine/Ecdysteroid receptor)
- Drep3 (DNA fragmentation factor-related protein 3)
- Dscam2 (Down syndrome cell adhesion molecule 2)
- eIF4EHP (eukaryotic translation initiation factor 4E homologous protein)
- elav (embryonic lethal abnormal vision)
- EndoA (Endophilin A)
- ey (eyeless)
- Fife (fife)
- FMRFaR (FMRFamide Receptor)
- fred (friend of echinoid)
- futsch (futsch)
- fwe (flower)
- Galphao (G protein alpha subunit o)
- Gfrl (Glial cell line-derived neurotrophic family receptor-like)
- Ggamma1 (G protein gamma subunit 1)
- hiw (highwire)
- hook (hook)
- Hr3 (Hormone receptor 3)
- Hs3st-A (Heparan sulfate 3-O sulfotransferase-A)
- Hs3st-B (Heparan sulfate 3-O sulfotransferase-B)
- jeb (jelly belly)
- Khc-73 (Kinesin heavy chain 73)
- Klp64D (Kinesin-like protein at 64D)
- Klp68D (Kinesin-like protein at 68D)
- lap (like-AP180)
- Lar (Leukocyte-antigen-related-like)
- Lis-1 (Lissencephaly-1)
- Lrp4 (LDL receptor related protein 4)
- mbl (muscleblind)
- mei-P26 (meiotic P26)
- mGluR (metabotropic Glutamate Receptor)
- miple1 (midkine and pleiotrophin 1)
- na (narrow abdomen)
- Nep3 (Neprilysin 3)
- Nlg2 (Neuroligin 2)
- Nlg3 (Neuroligin 3)
- Nrx-1 (Neurexin 1)
- nSyb (neuronal Synaptobrevin)
- nwk (nervous wreck)
- Oamb (Octopamine receptor in mushroom bodies)
- Octalpha2R (alpha2-adrenergic-like octopamine receptor)
- pan (pangolin)
- Pde6 (Phosphodiesterase 6)
- Pdp1 (PAR-domain protein 1)
- pHCl-1 (pH-sensitive chloride channel 1)
- Pka-C1 (Protein kinase, cAMP-dependent, catalytic subunit 1)
- Plc21C (Phospholipase C at 21C)
- pre-mod(mdg4)-AD (pre-mod(mdg4)-AD)
- ps (pasilla)
- Pur-alpha (Purine-rich binding protein-alpha)
- Pvf3 (PDGF- and VEGF-related factor 3)
- qvr (quiver)
- Rab3 (Rab3)
- RabX4 (RabX4)
- Rbfox1 (RNA-binding Fox protein 1)
- Rbp (RIM-binding protein)
- rdgB (retinal degeneration B)
- Rdl (Resistant to dieldrin)
- rg (rugose)
- Rh7 (Rhodopsin 7)
- robo3 (roundabout 3)
- Rop (Ras opposite)
- rut (rutabaga)
- Scgbeta (Sarcoglycan beta)
- Schip1 (Schwannomin interacting protein 1)
- sdt (stardust)
- Sema1a (Semaphorin 1a)
- sgg (shaggy)
- Sh (Shaker)
- Shal (Shaker cognate l)
- shep (alan shepard)
- shi (shibire)
- side (sidestep)
- Sik2 (Salt-inducible kinase 2)
- slgA (sluggish A)
- Snap25 (Synaptosomal-associated protein 25kDa)
- sNPF (short neuropeptide F precursor)
- sr (stripe)
- stmA (stambha A)
- Syn (Synapsin)
- Synj (Synaptojanin)
- Syt1 (Synaptotagmin 1)
- Syt4 (Synaptotagmin 4)
- Tace (tace)
- tau (tau)
- TBPH (TAR DNA-binding protein-43 homolog)
- Ten-a (Tenascin accessory)
- ths (thisbe)
- TkR86C (Tachykinin-like receptor at 86C)
- Tob (Transducer of ERBB2)
- tow (target of wingless)
- toy (twin of eyeless)
- Tusp (tusp)
- tutl (turtle)
- unc-104 (uncoordinated-104)
- unc-13 (unc-13)
- unc79 (uncoordinated 79)
- unc80 (uncoordinated 80)
- Zyx (Zyxin)

Set: chemical synaptic transmission (GO:0007268)
